Organism: Homo sapiens
Source: Harmonizome dataset Pathway Commons Protein-Protein Interactions
Set type: interacting protein
Association: protein-protein associations from low-throughput or high-throughput protein-protein interaction data
Measurement: association by data aggregation

Genes (145):
- SLC25A3 (solute carrier family 25 member 3)
- ZNF148 (zinc finger protein 148)
- RAB4A (RAB4A, member RAS oncogene family)
- EGFR (epidermal growth factor receptor)
- RAB13 (RAB13, member RAS oncogene family)
- NAT10 (N-acetyltransferase 10)
- DISC1 (DISC1 scaffold protein)
- RB1 (RB transcriptional corepressor 1)
- ATP1A1 (ATPase Na+/K+ transporting subunit alpha 1)
- XRCC5 (X-ray repair cross complementing 5)
- KAT2A (lysine acetyltransferase 2A)
- CEBPZ (CCAAT enhancer binding protein zeta)
- NUP98 (nucleoporin 98 and 96 precursor)
- DHX33 (DEAH-box helicase 33)
- SLC25A6 (solute carrier family 25 member 6)
- ALB (albumin)
- NOC2L (NOC2 like nucleolar associated transcriptional repressor)
- AFG3L2 (AFG3 like matrix AAA peptidase subunit 2)
- KRT9 (keratin 9)
- RAB22A (RAB22A, member RAS oncogene family)
- NOTCH3 (notch receptor 3)
- PGAP1 (post-GPI attachment to proteins inositol deacylase 1)
- TFRC (transferrin receptor)
- RPS3 (ribosomal protein S3)
- HELLS (helicase, lymphoid specific)
- SLC2A1 (solute carrier family 2 member 1)
- PIK3C3 (phosphatidylinositol 3-kinase catalytic subunit type 3)
- PRKDC (protein kinase, DNA-activated, catalytic subunit)
- ADGRF5 (adhesion G protein-coupled receptor F5)
- RFC1 (replication factor C subunit 1)
- TECR (trans-2,3-enoyl-CoA reductase)
- PTK2 (protein tyrosine kinase 2)
- ATP2A2 (ATPase sarcoplasmic/endoplasmic reticulum Ca2+ transporting 2)
- CPT1A (carnitine palmitoyltransferase 1A)
- SHOC2 (SHOC2 leucine rich repeat scaffold protein)
- LBR (lamin B receptor)
- MYO1B (myosin IB)
- GPAM (glycerol-3-phosphate acyltransferase, mitochondrial)
- KRT14 (keratin 14)
- DNAJC13 (DnaJ heat shock protein family (Hsp40) member C13)
- EHD2 (EH domain containing 2)
- ZC3H11A (zinc finger CCCH-type containing 11A)
- SLC16A3 (solute carrier family 16 member 3)
- DOCK8 (dedicator of cytokinesis 8)
- DHX9 (DExH-box helicase 9)
- RAB5C (RAB5C, member RAS oncogene family)
- ALPI (alkaline phosphatase, intestinal)
- SEC61A1 (SEC61 translocon subunit alpha 1)
- SUN2 (Sad1 and UNC84 domain containing 2)
- GTPBP2 (GTP binding protein 2)
- SLC27A4 (solute carrier family 27 member 4)
- RHOT2 (ras homolog family member T2)
- NOLC1 (nucleolar and coiled-body phosphoprotein 1)
- CTNNA1 (catenin alpha 1)
- ITGB1 (integrin subunit beta 1)
- HSPA9 (heat shock protein family A (Hsp70) member 9)
- MYBBP1A (MYB binding protein 1a)
- NDUFS1 (NADH:ubiquinone oxidoreductase core subunit S1)
- SFMBT1 (Scm like with four mbt domains 1)
- TMEM33 (transmembrane protein 33)
- ACADS (acyl-CoA dehydrogenase short chain)
- EEF1A1 (eukaryotic translation elongation factor 1 alpha 1)
- HADHA (hydroxyacyl-CoA dehydrogenase trifunctional multienzyme complex subunit alpha)
- TNXB (tenascin XB)
- RAB14 (RAB14, member RAS oncogene family)
- CTNNB1 (catenin beta 1)
- SP1 (Sp1 transcription factor)
- SLC25A5 (solute carrier family 25 member 5)
- DDX21 (DExD-box helicase 21)
- MYO1C (myosin IC)
- APPL1 (adaptor protein, phosphotyrosine interacting with PH domain and leucine zipper 1)
- MAPK14 (mitogen-activated protein kinase 14)
- EFTUD2 (elongation factor Tu GTP binding domain containing 2)
- ZBED4 (zinc finger BED-type containing 4)
- SMARCA1 (SNF2 related chromatin remodeling ATPase 1)
- XRCC6 (X-ray repair cross complementing 6)
- MYO6 (myosin VI)
- DDX41 (DEAD-box helicase 41)
- AKAP8 (A-kinase anchoring protein 8)
- NPLOC4 (NPL4 homolog, ubiquitin recognition factor)
- TRRAP (transformation/transcription domain associated protein)
- TCF7L2 (transcription factor 7 like 2)
- HSPA5 (heat shock protein family A (Hsp70) member 5)
- HSPA8 (heat shock protein family A (Hsp70) member 8)
- SCD (stearoyl-CoA desaturase)
- VPS35 (VPS35 retromer complex component)
- VPS45 (vacuolar protein sorting 45 homolog)
- RAB5A (RAB5A, member RAS oncogene family)
- HSPA6 (heat shock protein family A (Hsp70) member 6)
- PCLO (piccolo presynaptic cytomatrix protein)
- STT3A (STT3 oligosaccharyltransferase complex catalytic subunit A)
- CCDC9 (coiled-coil domain containing 9)
- EHD3 (EH domain containing 3)
- RABEP1 (rabaptin, RAB GTPase binding effector protein 1)
- EEA1 (early endosome antigen 1)
- NUCLEOLIN (nucleolin multifunctional protein)
- KDM1A (lysine demethylase 1A)
- MATR3 (matrin 3)
- IMMT (inner membrane mitochondrial protein)
- ENOX2 (ecto-NOX disulfide-thiol exchanger 2)
- ZNF300 (zinc finger protein 300)
- CLASP1 (cytoplasmic linker associated protein 1)
- NCAPG (non-SMC condensin I complex subunit G)
- UBA52 (ubiquitin A-52 residue ribosomal protein fusion product 1)
- TRIM23 (tripartite motif containing 23)
- SLC25A10 (solute carrier family 25 member 10)
- DHCR7 (7-dehydrocholesterol reductase)
- INTS5 (integrator complex subunit 5)
- RHOT1 (ras homolog family member T1)
- RAB2A (RAB2A, member RAS oncogene family)
- SMPD4 (sphingomyelin phosphodiesterase 4)
- E2F3 (E2F transcription factor 3)
- NUP205 (nucleoporin 205)
- LRPPRC (leucine rich pentatricopeptide repeat containing)
- TRIM28 (tripartite motif containing 28)
- NUP93 (nucleoporin 93)
- MSH6 (mutS homolog 6)
- RAB24 (RAB24, member RAS oncogene family)
- SLC25A4 (solute carrier family 25 member 4)
- HNRNPU (heterogeneous nuclear ribonucleoprotein U)
- MSH2 (mutS homolog 2)
- AHCTF1 (AT-hook containing transcription factor 1)
- DTNBP1 (dystrobrevin binding protein 1)
- PMM1 (phosphomannomutase 1)
- INTS3 (integrator complex subunit 3)
- NUMA1 (nuclear mitotic apparatus protein 1)
- TCERG1 (transcription elongation regulator 1)
- KRT1 (keratin 1)
- WRN (WRN RecQ like helicase)
- POLG (DNA polymerase gamma, catalytic subunit)
- PARP1 (poly(ADP-ribose) polymerase 1)
- L3MBTL3 (L3MBTL histone methyl-lysine binding protein 3)
- EHD1 (EH domain containing 1)
- AGPAT5 (1-acylglycerol-3-phosphate O-acyltransferase 5)
- LMNA (lamin A/C)
- PIK3R4 (phosphoinositide-3-kinase regulatory subunit 4)
- ATAD3A (ATPase family AAA domain containing 3A)
- IMPA1 (inositol monophosphatase 1)
- DDB1 (damage specific DNA binding protein 1)
- GPD2 (glycerol-3-phosphate dehydrogenase 2)
- APPL2 (adaptor protein, phosphotyrosine interacting with PH domain and leucine zipper 2)
- INTS6 (integrator complex subunit 6)
- TLR9 (toll like receptor 9)
- RPS27L (ribosomal protein S27 like)
- HLTF (helicase like transcription factor)

Set: ZFYVE20
rabenosyn, RAB effector. This gene encodes a protein that belongs to the FYVE zinc finger family of proteins. The encoded protein interacts with Ras-related proteins that regulate membrane trafficking. A missense mutation in this gene is associated with a defect in the early endocytic pathway. Alternative splicing results in multiple transcript variants. [provided by RefSeq, Oct 2014] (NCBI Entrez Gene Database, 64145)
Link: http://www.ncbi.nlm.nih.gov/gene/64145
